autosomal recessive spinocerebellar ataxia 14
Rattus norvegicus, Rat Genome Database disease ontology annotations

An autosomal recessive cerebellar ataxia that is characterized by delayed psychomotor development, severe early-onset gait ataxia, eye movement abnormalities, cerebellar atrophy on brain imaging, and intellectual disability and that has material basis in homozygous mutation in the SPTBN2 gene on chromosome 11q13.

Identifier: DOID:0080058
Synonyms: autosomal recessive cerebellar ataxia, spectrin-associated, 1; SCAR14; SPARCA1; spinocerebellar ataxia, SPTBN2-related
Parent terms: is a autosomal recessive cerebellar ataxia
Evidence codes: ISO sequence orthology

Genes annotated directly (2):
- Sptbn2 (spectrin, beta, non-erythrocytic 2): ISO from OMIM; ISO from ClinVar PMID:25741868
- Prkcg (protein kinase C, gamma): ISO from ClinVar PMID:25741868
